Aethia pygmaea: curated Gene Ontology annotations
Source: UniProt-GOA
Evidence codes: ISS sequence or structural similarity

sarcoplasm (cellular component, GO:0016528)
- MB (Myoglobin): located in, ISS

nitrite reductase activity (molecular function, GO:0098809)
- MB: enables, ISS

oxygen carrier activity (molecular function, GO:0005344)
- MB: enables, ISS

peroxidase activity (molecular function, GO:0004601)
- MB: enables, ISS

removal of superoxide radicals (biological process, GO:0019430)
- MB: involved in, ISS
